Splat_313, allen brain
Homo sapiens, Human Reference Atlas ASCT+B tables

Located in: brain
Organ: allen brain
References: Siletti, Kimberly et al. 2022. "Transcriptomic diversity of cell types across the adult human brain." bioRxiv. https://doi.org/10.1101/2022.10.12.511898; https://doi.org/10.1101/2022.10.12.511898

Gene markers (2):
LINC02770, RP11-410K21.2
